reproductive behavior
Danio rerio, ZFIN single-gene phenotypes, by affected structure or process

The specific behavior of an organism that is associated with reproduction.

Identifier: GO:0019098
Synonyms: reproductive behavior in a multicellular organism; reproductive behaviour
Parent terms: is a behavior; is a multicellular organismal reproductive process
Child terms with annotated genes: mating behavior (13); egg-laying behavior (3)
Aspect: biological process

Genes whose perturbation gives this phenotype (1):
- ahr2 (aryl hydrocarbon receptor 2): (behavioral quality of a process) ahr2<hu3335/hu3335> ZDB-PUB-120117-13

Further genes annotated to more specific terms (16):
- amh (anti-Mullerian hormone)
- ar (androgen receptor)
- cdc6 (cell division cycle 6 homolog (S. cerevisiae))
- cyp11a1.2 (cytochrome P450 family 11 subfamily A member 1, tandem duplicate 2)
- cyp11c1 (cytochrome P450, family 11, subfamily C, polypeptide 1)
- cyp17a1 (cytochrome P450 family 17 subfamily A member 1)
- dio2 (iodothyronine deiodinase 2)
- dvl2 (dishevelled segment polarity protein 2)
- epg5 (ectopic P-granules 5 autophagy tethering factor)
- fdx1b (ferredoxin 1b)
- lhcgr (luteinizing hormone/choriogonadotropin receptor)
- or55d1 (odorant receptor, family 55, subfamily D, member 1)
- pgrmc1 (progesterone receptor membrane component 1)
- pgrmc2 (progesterone receptor membrane component 2)
- tshba (thyroid stimulating hormone subunit beta a)
- vip (vasoactive intestinal peptide)
